clubfoot
Homo sapiens, Rat Genome Database disease ontology annotations

A bone development disease where one or both are inclined inwards, axially rotated outwards, and pointing downwards with concomitant soft tissue abnormalities.

Identifier: DOID:11836
Synonyms: CCF; clubfeet; Congenital Clubfeet; Congenital Clubfoot; congenital clubfoot with or without deficiency of long bones and/or mirror-image polydactyly; congenital equinovarus
Parent terms: is a bone development disease; is a Talipes
Child terms with annotated genes: Ehlers-Danlos syndrome musculocontractural type 2 (1); distal arthrogryposis type 3 (1); TARP syndrome (1); Richieri Costa-Pereira Syndrome (1); Santos Syndrome (1)
Evidence codes: EXP inferred from experiment; IAGP association of genotype and phenotype; ISO sequence orthology; ISS sequence or structural similarity

Genes annotated directly (122):
- HOXD13 (homeobox D13): IAGP PMID:16331564
- NSD2 (nuclear receptor binding SET domain protein 2): IAGP from ClinVar PMID:23823660
- COL6A1 (collagen type VI alpha 1 chain): IAGP from ClinVar PMID:25741868
- PHIP (PHIP subunit of CUL4-Ring ligase complex): IAGP from ClinVar PMID:25741868
- TRPV4 (transient receptor potential cation channel subfamily V member 4): IAGP from ClinVar PMID:20037587; IAGP from ClinVar PMID:22675077
- TGFBR2 (transforming growth factor beta receptor 2): IAGP from ClinVar PMID:25741868
- KLHL40 (kelch like family member 40): IAGP from ClinVar PMID:23746549
- SAMD9 (sterile alpha motif domain containing 9): IAGP from ClinVar PMID:25741868
- PLOD2 (procollagen-lysine,2-oxoglutarate 5-dioxygenase 2): IAGP from ClinVar PMID:22689593; IAGP from ClinVar PMID:25741868
- LAMA5 (laminin subunit alpha 5): IAGP from ClinVar PMID:25741868
- EHMT1 (euchromatic histone lysine methyltransferase 1): IAGP from ClinVar PMID:19264732
- PRMT9 (protein arginine methyltransferase 9): IAGP from ClinVar PMID:25741868
- AFF3 (ALF transcription elongation factor 3): IAGP from ClinVar PMID:25741868
- CYP1A1 (cytochrome P450 family 1 subfamily A member 1): IAGP PMID:21254355
- RAB23 (RAB23, member RAS oncogene family): IAGP from ClinVar PMID:25741868
- SPG11 (SPG11 vesicle trafficking associated, spatacsin): IAGP from ClinVar PMID:19105190
- MYH13 (myosin heavy chain 13): IAGP from ClinVar PMID:25741868
- CDC42 (cell division cycle 42): IAGP from ClinVar PMID:25741868
- COL4A2 (collagen type IV alpha 2 chain): IAGP from ClinVar PMID:22209247
- ZNF148 (zinc finger protein 148): IAGP from ClinVar PMID:25741868
- KIF1A (kinesin family member 1A): IAGP from ClinVar PMID:25741868
- LONP1 (lon peptidase 1, mitochondrial): IAGP from ClinVar PMID:25741868
- NEXMIF (neurite extension and migration factor): IAGP from ClinVar PMID:25741868; IAGP from ClinVar PMID:28492532
- RECQL4 (RecQ like helicase 4): IAGP from ClinVar PMID:12734318
- ALG12 (ALG12 alpha-1,6-mannosyltransferase): IAGP from ClinVar PMID:15639192
- SYNE1 (spectrin repeat containing nuclear envelope protein 1): IAGP from ClinVar PMID:25741868
- KMT2D (lysine methyltransferase 2D): IAGP from ClinVar PMID:18414213; IAGP from ClinVar PMID:25741868
- COL5A1 (collagen type V alpha 1 chain): IAGP from ClinVar PMID:25741868
- UNC13C (unc-13 homolog C): IAGP from ClinVar PMID:25741868
- GABRB2 (gamma-aminobutyric acid type A receptor subunit beta2): IAGP from ClinVar PMID:25741868
- TAF1 (TATA-box binding protein associated factor 1): IAGP from ClinVar PMID:25741868
- MT-ND5 (mitochondrially encoded NADH dehydrogenase 5): IAGP from ClinVar PMID:18977334
- SETBP1 (SET binding protein 1): IAGP from ClinVar PMID:25741868
- WWOX (WW domain containing oxidoreductase): IAGP from ClinVar PMID:16199547
- PITX1 (paired like homeodomain 1): EXP from CTD; IAGP from ClinVar; IAGP from OMIM; 3 more
- COL1A2 (collagen type I alpha 2 chain): IAGP from ClinVar; IAGP from ClinVar PMID:16705691; IAGP from ClinVar PMID:24140640
- WAPL (WAPL cohesin release factor): IAGP from ClinVar PMID:25741868
- ATP2B1 (ATPase plasma membrane Ca2+ transporting 1): IAGP from ClinVar PMID:25741868
- GABRG2 (gamma-aminobutyric acid type A receptor subunit gamma2): IAGP from ClinVar PMID:11326275
- SCN2A (sodium voltage-gated channel alpha subunit 2): IAGP from ClinVar PMID:25741868
- CSNK2B (casein kinase 2 beta): IAGP from ClinVar PMID:25741868
- UNC80 (unc-80 subunit of NALCN channel complex): IAGP from ClinVar PMID:25741868
- GLI3 (GLI family zinc finger 3): ISO PMID:19925654
- ZFX (zinc finger protein X-linked): IAGP from ClinVar PMID:25741868
- ERCC4 (ERCC excision repair 4, endonuclease catalytic subunit): IAGP from ClinVar PMID:17183314; IAGP from ClinVar PMID:25741868
- HDAC2 (histone deacetylase 2): IAGP from ClinVar PMID:11302704
- VPS13B (vacuolar protein sorting 13 homolog B): IAGP from ClinVar; IAGP from ClinVar PMID:25741868
- MTHFR (methylenetetrahydrofolate reductase): EXP from CTD PMID:16936070
- NEK9 (NIMA related kinase 9): IAGP from ClinVar PMID:25741868
- CHD7 (chromodomain helicase DNA binding protein 7): IAGP from ClinVar PMID:17684005
- CFTR (CF transmembrane conductance regulator): IAGP from ClinVar PMID:11280952
- DDC (dopa decarboxylase): IAGP from ClinVar PMID:25001633
- ZNF292 (zinc finger protein 292): IAGP from ClinVar PMID:25741868
- BICD2 (BICD cargo adaptor 2): IAGP from ClinVar PMID:23664119; IAGP from ClinVar PMID:25741868
- SH3TC2 (SH3 domain and tetratricopeptide repeats 2): IAGP from ClinVar PMID:14574644
- PCLO (piccolo presynaptic cytomatrix protein): IAGP from ClinVar PMID:25741868
- KMT2A (lysine methyltransferase 2A): IAGP from ClinVar PMID:22795537
- LINS1 (lines homolog 1): IAGP from ClinVar PMID:25741868
- GNB2 (G protein subunit beta 2): IAGP from ClinVar PMID:25741868
- MT-TL1 (mitochondrially encoded tRNA leucine 1 (UUA/G)): IAGP from ClinVar PMID:10799437
- KIF11 (kinesin family member 11): IAGP from ClinVar PMID:25741868
- SATB2 (SATB homeobox 2): IAGP from ClinVar PMID:25741868
- IFIH1 (interferon induced with helicase C domain 1): IAGP from ClinVar PMID:25620204
- TPM3 (tropomyosin 3): IAGP from ClinVar PMID:25741868
- SKI (SKI proto-oncogene): IAGP from ClinVar PMID:19114989
- TRPS1 (transcriptional repressor GATA binding 1): IAGP from ClinVar PMID:11112658
- ZC4H2 (zinc finger C4H2-type containing): IAGP from ClinVar PMID:25741868
- ANKRD11 (ankyrin repeat domain 11): IAGP from ClinVar PMID:25741868
- ASH1L (ASH1 like histone lysine methyltransferase): IAGP from ClinVar PMID:25741868
- SLC6A1 (solute carrier family 6 member 1): IAGP from ClinVar PMID:25741868
- HCFC1 (host cell factor C1): IAGP from ClinVar PMID:25741868
- SNAP25 (synaptosome associated protein 25): IAGP from ClinVar PMID:25741868
- BLTP1 (bridge-like lipid transfer protein family member 1): IAGP from ClinVar PMID:25741868
- KAT6B (lysine acetyltransferase 6B): IAGP from ClinVar PMID:22265014; IAGP from ClinVar PMID:25741868
- NALCN (sodium leak channel, non-selective): IAGP from ClinVar PMID:25683120; IAGP from ClinVar PMID:25741868
- MED13L (mediator complex subunit 13L): IAGP from ClinVar PMID:25741868
- LMX1B (LIM homeobox transcription factor 1 beta): EXP from CTD PMID:19147669
- NOTCH2 (notch receptor 2): IAGP from ClinVar PMID:19445024; IAGP from ClinVar PMID:25741868
- RNF13 (ring finger protein 13): IAGP from ClinVar PMID:25741868
- GJB4 (gap junction protein beta 4): IAGP from ClinVar PMID:25741868
- CITED2 (Cbp/p300 interacting transactivator with ED-rich tail 2): IAGP from ClinVar PMID:25741868
- TPM2 (tropomyosin 2): IAGP from ClinVar PMID:22832343
- COL3A1 (collagen type III alpha 1 chain): IAGP from ClinVar; IAGP from ClinVar PMID:25741868
- CHST14 (carbohydrate sulfotransferase 14): EXP from CTD PMID:20004762
- TNNI2 (troponin I2, fast skeletal type): IAGP from ClinVar PMID:25741868
- CARM1 (coactivator associated arginine methyltransferase 1): IAGP from ClinVar PMID:25741868
- LAMA2 (laminin subunit alpha 2): IAGP from ClinVar PMID:18700894
- AARS1 (alanyl-tRNA synthetase 1): IAGP from ClinVar PMID:25741868
- CHAMP1 (chromosome alignment maintaining phosphoprotein 1): IAGP from ClinVar PMID:25741868
- MORC2 (MORC family CW-type zinc finger 2): IAGP from ClinVar PMID:25741868
- CUL4B (cullin 4B): IAGP from ClinVar PMID:25741868
- TBCD (tubulin folding cofactor D): IAGP from ClinVar PMID:25741868
- HOXD12 (homeobox D12): IAGP PMID:16331564
- BRAT1 (BRCA1 associated ATM activator 1): IAGP from ClinVar PMID:22279524
- KYNU (kynureninase): IAGP from ClinVar PMID:25741868
- CAPRIN1 (cell cycle associated protein 1): IAGP from ClinVar PMID:25741868
- CDK13 (cyclin dependent kinase 13): IAGP from ClinVar PMID:25741868
- CACNA1E (calcium voltage-gated channel subunit alpha1 E): IAGP from ClinVar PMID:17660294; IAGP from ClinVar PMID:25741868
- TNFRSF13B (TNF receptor superfamily member 13B): IAGP from ClinVar PMID:16007086
- HECW2 (HECT, C2 and WW domain containing E3 ubiquitin protein ligase 2): IAGP from ClinVar PMID:25741868
- NEB (nebulin): IAGP from ClinVar PMID:25741868
- OGT (O-linked N-acetylglucosamine (GlcNAc) transferase): IAGP from ClinVar PMID:25741868
- SCAF4 (SR-related CTD associated factor 4): IAGP from ClinVar PMID:25741868
- INPP5E (inositol polyphosphate-5-phosphatase E): IAGP from ClinVar PMID:15786477
- PIEZO2 (piezo type mechanosensitive ion channel component 2): IAGP from ClinVar PMID:24726473; IAGP from ClinVar PMID:25741868
- NAA15 (N-alpha-acetyltransferase 15, NatA auxiliary subunit): IAGP from ClinVar PMID:25741868
- PEX2 (peroxisomal biogenesis factor 2): IAGP from ClinVar PMID:10528859
- PKD1 (polycystin 1, transient receptor potential channel interacting): IAGP from ClinVar PMID:25741868
- FLNB (filamin B): IAGP from ClinVar PMID:16752402; IAGP from ClinVar PMID:25741868; IAGP PMID:27395407
- GHSR (growth hormone secretagogue receptor): IAGP from ClinVar PMID:14715843
- EXOSC9 (exosome component 9): IAGP from ClinVar PMID:25741868
- CTNNB1 (catenin beta 1): IAGP from ClinVar PMID:25741868
- ARID1B (AT-rich interaction domain 1B): IAGP from ClinVar PMID:25674384; IAGP from ClinVar PMID:25741868
- EP300 (EP300 lysine acetyltransferase): IAGP from ClinVar; IAGP from ClinVar PMID:25741868
- ATRX (ATRX chromatin remodeler): IAGP from ClinVar PMID:10632111; IAGP from ClinVar PMID:21267006
- TTN (titin): IAGP from ClinVar PMID:25741868
- CHD3 (chromodomain helicase DNA binding protein 3): IAGP from ClinVar PMID:25741868
- PURA (purine rich element binding protein A): IAGP from ClinVar PMID:28492532
- TRPM3 (transient receptor potential cation channel subfamily M member 3): IAGP from ClinVar PMID:25741868
- MAGEL2 (MAGE family member L2): IAGP from ClinVar; IAGP from ClinVar PMID:25473036
- PPP3CA (protein phosphatase 3 catalytic subunit alpha): IAGP from ClinVar PMID:25741868
- COL2A1 (collagen type II alpha 1 chain): IAGP from ClinVar PMID:25741868

Genes annotated directly: IAGP from ClinVar (12):
- KCNK9 (potassium two pore domain channel subfamily K member 9)
- SCN4A (sodium voltage-gated channel alpha subunit 4)
- DYNC1H1 (dynein cytoplasmic 1 heavy chain 1)
- KIF21A (kinesin family member 21A)
- EXOC3L2 (exocyst complex component 3 like 2)
- FBN2 (fibrillin 2)
- ATP1A3 (ATPase Na+/K+ transporting subunit alpha 3)
- DHX9 (DExH-box helicase 9)
- KMT2B (lysine methyltransferase 2B)
- IRF6 (interferon regulatory factor 6)
- CHMP1A (charged multivesicular body protein 1A)
- STAG1 (STAG1 cohesin complex component)

Genes annotated directly: ISS from MouseDO (5):
TCIRG1, FRAS1, FKBP8, GRIP1, RET

Further genes annotated to more specific terms (4):
EIF4A3, WNT7A, DSE, RBM10
